Organism: Escherichia coli K-12
Source: Gene Ontology annotations
Aspect: biological process
Evidence codes: IBA biological aspect of ancestor; IDA direct assay; IEA electronic annotation

Genes annotated directly (1):
- amtB (ammonium transporter): involved in, IDA PMID:19273840; IEA; IBA

GO term: ammonium transmembrane transport
The process in which ammonium is transported across a membrane. Ammonium is the cation NH4+.
Identifier: GO:0072488
Synonyms: ammonium membrane transport
Parent terms: is a transmembrane transport; is a nitrogen compound transport
